Gene list: ctc1
Organism: Homo sapiens
Source: Harmonizome dataset GeneRIF Biological Term Annotations
Set type: biological term
Association: gene-biological term associations from literature-supported statements describing functions of genes
Measurement: association by literature curation
CTS telomere maintenance complex component 1. This gene encodes a component of the CST complex. This complex plays an essential role in protecting telomeres from degradation. This protein also forms a heterodimer with the CST complex subunit STN1 to form the enzyme alpha accessory factor. This enzyme regulates DNA replication. Mutations in this gene are the cause of cerebroretinal microangiopathy with calcifications and cysts. Alternate splicing results in both coding and non-coding variants. [provided by RefSeq, Mar 2012] (NCBI Entrez Gene Database, 80169)

Genes (5):
TERT STN1 ZNF676 TEN1 CTC1
